GO term: histone H3S10 kinase activity
Species: Rattus norvegicus
Database: Gene Ontology annotations
Description: Catalysis of the reaction: histone H3-serine (position 10) + ATP = histone H3-phosphoserine (position 10) + ADP. This reaction is the addition of a phosphate group to the serine residue at position 10 of histone H3.
Identifier: GO:0035175
Synonyms: histone kinase activity (H3-S10 specific); histone serine kinase activity (H3-S10 specific); histone-serine kinase activity (H3-S10 specific)
Parent terms: is a protein serine/threonine kinase activity; is a histone H3 kinase activity
Aspect: molecular function
Evidence codes: IEA electronic annotation; ISO sequence orthology

Genes annotated directly (4):
- Aurka (aurora kinase A): enables, ISO
- Rps6ka4 (ribosomal protein S6 kinase A4): enables, IEA; ISO
- Rps6ka5 (ribosomal protein S6 kinase A5): enables, IEA; ISO
- Vrk1 (VRK serine/threonine kinase 1): enables, IEA; ISO
